Organism: Rattus norvegicus
Source: Rat Genome Database disease ontology annotations
Evidence codes: ISO sequence orthology

Genes annotated directly (1):
- Lrrc8a (leucine rich repeat containing 8 VRAC subunit A): ISO from OMIM; ISO from ClinVar PMID:14660746

Disease: agammaglobulinemia 5
An agammaglobulinemia that has material basis in heterozygous mutation in the LRRC8A gene on chromosome 9q34.
Identifier: DOID:0080588
Synonyms: AGM5; autosomal dominant agammaglobulinemia 5; autosomal dominant agammaglobulinemia due to LRRC8A defect
Parent terms: is a autosomal dominant disease; is a agammaglobulinemia
